regulation of mammary gland epithelial cell proliferation
Canis lupus familiaris, Gene Ontology annotations

Any process that modulates the frequency, rate or extent of mammary gland epithelial cell proliferation.

Identifier: GO:0033599
Parent terms: is a regulation of epithelial cell proliferation
Regulates: regulates mammary gland epithelial cell proliferation
Child terms with annotated genes: negative regulation of mammary gland epithelial cell proliferation (1); positive regulation of mammary gland epithelial cell proliferation (3)
Aspect: biological process
Evidence codes: IEA electronic annotation

Genes annotated directly (1):
- GPX1 (glutathione peroxidase 1): involved in, IEA

Further genes annotated to more specific terms (4):
- GATA3 (GATA binding protein 3)
- RREB1 (ras responsive element binding protein 1)
- RTN4 (reticulon 4)
- ZNF703 (zinc finger protein 703)
